Organism: Canis lupus familiaris
Source: Gene Ontology annotations
Aspect: biological process
Evidence codes: IEA electronic annotation

Genes annotated directly (3):
- ANXA1 (annexin A1): involved in, IEA
- PIK3CD (phosphatidylinositol-4,5-bisphosphate 3-kinase catalytic subunit delta): involved in, IEA
- PIK3CB (phosphatidylinositol-4,5-bisphosphate 3-kinase catalytic subunit beta): involved in, IEA

GO term: positive regulation of neutrophil apoptotic process
Any process that activates or increases the frequency, rate, or extent of neutrophil apoptotic process.
Identifier: GO:0033031
Synonyms: up regulation of neutrophil apoptosis; up-regulation of neutrophil apoptosis; upregulation of neutrophil apoptosis
Parent terms: is a positive regulation of immune system process; is a regulation of neutrophil apoptotic process; is a positive regulation of myeloid cell apoptotic process; is a positive regulation of leukocyte apoptotic process
Regulates: positively regulates neutrophil apoptotic process
